WDR70
Homo sapiens, Harmonizome dataset Pathway Commons Protein-Protein Interactions

WD repeat domain 70.  (NCBI Entrez Gene Database, 55100)

Link: http://www.ncbi.nlm.nih.gov/gene/55100
Set type: interacting protein
Association: protein-protein associations from low-throughput or high-throughput protein-protein interaction data
Measurement: association by data aggregation

Genes (62):
- AHCYL1 (adenosylhomocysteinase like 1)
- AHCYL2 (adenosylhomocysteinase like 2)
- AP3M1 (adaptor related protein complex 3 subunit mu 1)
- ARHGEF10 (Rho guanine nucleotide exchange factor 10)
- BCR (BCR activator of RhoGEF and GTPase)
- BOP1 (BOP1 ribosomal biogenesis factor)
- C11orf58 (chromosome 11 open reading frame 58)
- CDC37 (cell division cycle 37, HSP90 cochaperone)
- CRTAP (cartilage associated protein)
- CSNK2A1 (casein kinase 2 alpha 1)
- CSNK2A2 (casein kinase 2 alpha 2)
- CSNK2B (casein kinase 2 beta)
- CTNND1 (catenin delta 1)
- CUL4B (cullin 4B)
- DKC1 (dyskerin pseudouridine synthase 1)
- DMWD (DM1 locus, WD repeat containing)
- EIF3A (eukaryotic translation initiation factor 3 subunit A)
- EIF3H (eukaryotic translation initiation factor 3 subunit H)
- GPN1 (GPN-loop GTPase 1)
- GPN3 (GPN-loop GTPase 3)
- IWS1 (interacts with SUPT6H, CTD assembly factor 1)
- KDM4A (lysine demethylase 4A)
- LMNA (lamin A/C)
- MYCBP2 (MYC binding protein 2)
- NAF1 (nuclear assembly factor 1 ribonucleoprotein)
- NELFE (negative elongation factor complex member E)
- NHP2 (NHP2 ribonucleoprotein)
- NOP10 (NOP10 ribonucleoprotein)
- P3H1 (prolyl 3-hydroxylase 1)
- PABIR2 (PABIR family member 2)
- PHLPP1 (PH domain and leucine rich repeat protein phosphatase 1)
- PHLPP2 (PH domain and leucine rich repeat protein phosphatase 2)
- POLR2G (RNA polymerase II subunit G)
- POLR2I (RNA polymerase II subunit I)
- PPIB (peptidylprolyl isomerase B)
- PPP1R9A (protein phosphatase 1 regulatory subunit 9A)
- PPP1R9B (protein phosphatase 1 regulatory subunit 9B)
- PSME3 (proteasome activator subunit 3)
- RAD51AP1 (RAD51 associated protein 1)
- SET (SET nuclear proto-oncogene)
- SHQ1 (SHQ1, H/ACA ribonucleoprotein assembly factor)
- SIRT1 (sirtuin 1)
- STK11 (serine/threonine kinase 11)
- SUPT6H (SPT6 homolog, histone chaperone and transcription elongation factor)
- TARBP1 (tRNA guanosine 2 -O-methyltransferase TARBP1)
- TCOF1 (treacle ribosome biogenesis factor 1)
- TP53 (tumor protein p53)
- TRMT11 (tRNA methyltransferase 11)
- TSSC4 (tumor suppressing subtransferable candidate 4)
- UBC (ubiquitin C)
- UBR5 (ubiquitin protein ligase E3 component n-recognin 5)
- UBTF (upstream binding transcription factor)
- USP1 (ubiquitin specific peptidase 1)
- USP12 (ubiquitin specific peptidase 12)
- WDR20 (WD repeat domain 20)
- WDR48 (WD repeat domain 48)
- WRN (WRN RecQ like helicase)
- YLPM1 (YLP motif containing 1)
- ZBTB2 (zinc finger and BTB domain containing 2)
- ZBTB33 (zinc finger and BTB domain containing 33)
- ZC3H18 (zinc finger CCCH-type containing 18)
- ZNF639 (zinc finger protein 639)
